negative regulation of mitochondrial DNA replication
Mus musculus, Gene Ontology annotations

Any process that decreases the rate, frequency or extent of the process in which new strands of DNA are synthesized in the mitochondrion.

Identifier: GO:0090298
Parent terms: is a regulation of mitochondrial DNA replication; is a negative regulation of mitochondrial DNA metabolic process; is a negative regulation of DNA-templated DNA replication
Regulates: negatively regulates mitochondrial DNA replication
Aspect: biological process
Evidence codes: ISO sequence orthology

Genes annotated directly (2):
- Lig3 (ligase III, DNA, ATP-dependent): involved in, ISO
- Atg7 (autophagy related 7): involved in, ISO
